Organism: Homo sapiens
Source: ChEA3 tissue library, lung
Content: genes co-expressed with the factor in samples of this tissue

Co-expressed genes (300):
TAP1, ARID5A, PNRC1, RASSF5, STAT5A, PIM1, TNFRSF1B, GBP2, LCP1, ARHGAP25, ADGRE5, ITGB2, MYO1G, RASSF1, LCP2, CD53, CCDC69, IL10RA, INPP5D, ARHGEF3, HLA-B, PRKCH, LSP1, IL2RG, ITGAL,
APBB1IP, IKZF1, CYTH4, FGD3, DENND1C, SELPLG, ACAP1, HLA-C, PIK3R5, MYO1F, IL16, KLF6, MOB3A, HCLS1, STK10, ARHGAP30, SASH3, SNX20, RASAL3, PTGER4, RCSD1, DEF6, NFATC2, TANK, BTG1,
ARHGAP9, DUSP1, PREX1, CLEC2B, RNF166, PTPRC, KMT2E, SLA, LY9, HLA-A, CYLD, RAC2, TAPBP, FYN, CORO7, RHOH, IL2RB, ARHGAP45, TNFSF14, LAPTM5, PIK3IP1, RALGDS, EVI2B, SH2D3C, TAGAP,
GNG2, CD247, ADAM8, PTK2B, IFITM1, ADORA2A, SKAP1, TRAF1, DUSP2, AOAH, PDE4B, SARAF, CARINH, GIMAP4, CYTH1, RPS6KA1, CYFIP2, PPP1R15A, ISG20, LITAF, MAP4K1, CD300A, FAS, HERPUD2, TBC1D10A,
HLA-E, RAB8B, PLEKHO2, PTPN6, PSTPIP1, CDC42SE2, RNF149, UBE2D3, TBC1D10C, EVI2A, IL32, SNAI3, RELB, LPXN, GCH1, BMAL1, CD37, BTN3A1, ITGB7, TBX21, PPP3CC, SH2D2A, ARAP2, CSRNP1, TRBC1,
BCL3, LCK, SAMSN1, ICAM3, ALOX5AP, P2RY8, CYTIP, TERF2IP, FNBP1, SPATA13, ABI3, PIK3CD, NOD2, PTPN7, SUN2, ELL, GIMAP5, PTPN22, RASGRP1, PRF1, RAB27A, NFATC1, TRAF3IP3, RGS14, CD48,
ZFP36, ID2, JAK3, DENND2D, GBP5, GIMAP7, ELMO1, PYHIN1, VSIR, CD96, RORA, MATK, EOMES, PLEKHF1, DOCK2, SERPINB9, GIMAP1, S1PR4, PHF11, JUNB, SMAP2, RIN3, IL21R, CIDEB, SLAMF7,
SYTL3, IL18RAP, JAML, IL27RA, PPM1M, IRF2, UBE2L6, CASP1, NFKBIE, MAT2B, CST7, NCR3, CISH, PSMB10, WTAP, GPR65, HSH2D, RP11-61L23.2, NFKB1, TOMM20P2, ADGRG5, ZAP70, PIK3AP1, STK17A, TIFA,
STAT4, KCNA3, PRKD2, NKG7, SP140, GYPC, MGAT4A, MAP3K8, SRGN, GMFG, PRKCQ, APOBEC3G, SOCS1, CALHM2, CD52, TMC8, DPEP2, CORO1A, NLRC5, LIMD2, BTN3A3, CD244, SAMD3, P2RY10, MBP,
IRF9, LEPROTL1, GMIP, GFI1, ELF1, PVRIG, TSC22D3, TRGC1, TMC6, RP11-23J18.1, CD3E, ITM2A, ZFP36L2, APOL3, SPN, SERTAD1, PIK3CG, PARVG, GPR68, MYLIP, PELI1, CREBRF, PLK3, CRLF3, FGR,
IGFLR1, GAB3, SLAMF1, PLCL2, DEDD2, PRDM1, LYSMD2, PLAC8, CD7, SH2D1A, SP100, TASL, CMTM3, ZC3H12A, ITGA4, PTGER2, TNF, AC013264.1, GLIPR2, FASLG, CLEC2D, ARHGEF6, DOCK8, USP4, RUNX3,
SNRK, RNASET2, SCML4, TGFBR3, TINF2, DAZAP2, NFKBIA, STX11, TNFAIP8, KCNAB2, STK17B, SLC2A3, TRGC2, ORAI1, GBP1, CEACAM21, NR4A2, SHISA5, ANKRD44, IL10RB, CCL4, RP11-75L1.2, LAG3, GZMH, TLE4

Transcription factor: IRF1 (interferon regulatory factor 1)
